# Signaling by activated point mutants of FGFR1

Organism: Homo sapiens
Source: Harmonizome dataset Reactome Pathways 2024
Set type: pathway
Association: protein-pathway associations from curated pathways
Measurement: association by literature curation

Genes (11):
- FGF20 (fibroblast growth factor 20)
- FGF1 (fibroblast growth factor 1)
- FGF9 (fibroblast growth factor 9)
- FGF17 (fibroblast growth factor 17)
- FGF8 (fibroblast growth factor 8)
- FGF5 (fibroblast growth factor 5)
- FGF23 (fibroblast growth factor 23)
- FGF6 (fibroblast growth factor 6)
- FGFR1 (fibroblast growth factor receptor 1)
- FGF4 (fibroblast growth factor 4)
- FGF2 (fibroblast growth factor 2)

Link: https://reactome.org/PathwayBrowser/#/R-HSA-1839122
